GO term: cellular response to nutrient levels
Species: Mus musculus
Database: Gene Ontology annotations
Description: Any process that results in a change in state or activity of a cell (in terms of movement, secretion, enzyme production, gene expression, etc.) as a result of a stimulus reflecting the presence, absence, or concentration of nutrients.
Identifier: GO:0031669
Parent terms: is a response to nutrient levels; is a cellular response to stimulus
Child terms with annotated genes: cellular response to starvation (206); cellular response to nutrient (41); cellular response to nitrogen levels (9); cellular response to oxygen-glucose deprivation (5)
Aspect: biological process
Evidence codes: IBA biological aspect of ancestor; IDA direct assay; IEA electronic annotation; IMP mutant phenotype; ISO sequence orthology; ISS sequence or structural similarity; NAS non-traceable author statement

Genes annotated directly (27):
- Abcc8 (ATP-binding cassette, sub-family C member 8): acts upstream of or within, IMP PMID:23624089
- Cd68 (CD68 antigen): involved in, IDA (occurs in corpus callosum) PMID:16157452
- Crebbp (CREB binding protein): acts upstream of or within, ISO | involved in, ISO
- Eif4g1 (eukaryotic translation initiation factor 4, gamma 1): involved in, ISO
- Fam107a (family with sequence similarity 107, member A): involved in, IMP PMID:21969592
- Gas6 (growth arrest specific 6): involved in, IEA
- Kcnb1 (potassium voltage gated channel, Shab-related subfamily, member 1): involved in, ISS; ISO; IEA
- Kcnj11 (potassium inwardly rectifying channel, subfamily J, member 11): acts upstream of or within, IMP PMID:23624089
- Lamtor4 (late endosomal/lysosomal adaptor, MAPK and MTOR activator 4): involved in, ISO
- Lamtor5 (late endosomal/lysosomal adaptor, MAPK and MTOR activator 5): involved in, ISO
- Lcn2 (lipocalin 2): involved in, IEA
- Mapkap1 (mitogen-activated protein kinase associated protein 1): involved in, NAS PMID:22500797
- Mlst8 (MTOR associated protein, LST8 homolog (S. cerevisiae)): involved in, NAS PMID:19299511; NAS PMID:22500797
- Mtor (mechanistic target of rapamycin kinase): acts upstream of or within, ISO | involved in, NAS PMID:19299511; IDA PMID:21258367; NAS PMID:22500797; IEA; 1 more
- Prkaa1 (protein kinase, AMP-activated, alpha 1 catalytic subunit): acts upstream of or within, ISO | involved in, IDA PMID:21258367; IEA; ISS; ISO
- Prkaa2 (protein kinase, AMP-activated, alpha 2 catalytic subunit): acts upstream of or within, ISO | involved in, IDA PMID:21258367; NAS PMID:29657085; NAS PMID:9693118; IEA; 1 more
- Prkab1 (protein kinase, AMP-activated, beta 1 non-catalytic subunit): involved in, NAS PMID:9693118; IEA; ISS; ISO
- Prkab2 (protein kinase, AMP-activated, beta 2 non-catalytic subunit): involved in, NAS PMID:29657085; IEA; ISO
- Prkag1 (protein kinase, AMP-activated, gamma 1 non-catalytic subunit): involved in, NAS PMID:29657085; NAS PMID:9693118; IEA; ISO
- Prkag2 (protein kinase, AMP-activated, gamma 2 non-catalytic subunit): involved in, ISS
- Prr5 (proline rich 5 (renal)): involved in, NAS PMID:22500797
- Rictor (RPTOR independent companion of MTOR, complex 2): involved in, NAS PMID:22500797
- Rptor (regulatory associated protein of MTOR, complex 1): acts upstream of or within, ISO | involved in, NAS PMID:19299511; ISO
- Ucn2 (urocortin 2): involved in, IBA
- Ucn3 (urocortin 3): involved in, IBA; IEA
- Ulk1 (unc-51 like kinase 1): involved in, IDA PMID:21258367
- Wdr24 (WD repeat domain 24): acts upstream of or within, ISO | involved in, ISS; IEA; ISO

Genes annotated directly: acts upstream of or within, ISO (45):
Nmt1, Nlk, Klhl22, Deptor, Cul3, Akt1s1, Rbx1, Prmt1, Btrc, Srms, Castor1, Nprl2, Prkacb, Otub1, Mat2a, Gpr155, Usp7, Prkaca, Pim1, Tbk1, Syk, Ube2d1, Rnf167, Akt1, Csnk1a1,
Rps6kb1, Ywhaz, Ube2w, Zdhhc3, Ube3a, Src, Fnip1, Usp4, Rnf152, Stambpl1, Samtor, Mapk3, Atxn3, Tsc2, Sesn2, Depdc5, Ywhag, Flcn, Ogt, Cul1

Genes annotated directly: involved in, IEA; ISO (4):
Lamtor2 Prkag3 Lamtor3 Ppard

Genes annotated directly: acts upstream of or within, ISO | involved in, IEA; ISO (6):
Ep300, Lamtor1, Otud3, Rheb, Rraga, Rragc

Genes annotated directly: involved in, ISS; IEA; ISO (4):
Mios, Sec13, Seh1l, Wdr59

Complexes and other annotated entities (5):
- AMPK complex, alpha2-beta2-gamma1 variant: involved in, NAS PMID:29657085
- mTORC2 complex: involved in, NAS PMID:22500797
- AMPK complex, alpha2-beta1-gamma1 variant: involved in, NAS PMID:9693118
- AMPK complex, alpha1-beta1-gamma2 variant: involved in, ISS
- mTORC1 complex: involved in, NAS PMID:19299511

Further genes annotated to more specific terms (198):
Pik3c3, Szt2, Asns, Suv39h1, Ppara, Zc3h12a, Ppm1d, Vdr, Axin1, Pik3c2b, Wnt2b, Tcf7l2, Klf10, Sirt1, Sfrp1, Dnajc15, Pak3, Ucp2, Upp1, Eif2s1, Rragd, Ifi207, Higd1a, Kat5, Foxa3,
Gabarap, Plin3, Sar1a, Tbc1d7, Gcn1, Map3k5, Atg5, Fos, Dram1, Wdr45b, Map1lc3b, Fas, Glul, Gcgr, Wnt9b, Elapor1, Postn, Mtmr3, Tnrc6a, Mdm2, Pld1, Gabarapl1, Nfe2l2, Yme1l1, Foxo3,
Pcsk9, Pdk4, Atf4, Slc34a1, Srebf2, Micu1, Comt, Bmpr2, Bcl2, Srf, Krt20, Itfg2, Tulp3, Dsc2, Stk24, Nupr2, Jmy, Mybbp1a, Gba1, Slc38a2, Wipi1, Pdk2, Lars1, Phex, Trim32,
Atg7, Rragb, Alb, Cyp27b1, Angptl4, Cdon, Fcor, Pck1, Tfeb, Gck, Atg14, Folr2, Jun, Kics2, Cdkn1a, Rrp8, Stk26, Foxo1, Acvr2a, Bhlha15, Cyp24a1, Psenen, Nuak2, Ncoa1, Rnase4,
Wdr45, Slc39a5, Pik3c2a, Kptn, Trp53, Hal, Tsc1, Ehmt2, Clec16a, Rps25, Tnfrsf11a, Becn1, Pak1, Inhbb, Sesn3, Pik3r4, Ubr5, Eif2ak3, Gabarapl2, Slc7a5, Slc39a4, Wrn, Impact, Wipi2, Cartpt,
Pak5, Smdt1, Gas2l1, Mup1, Eif2ak2, Wnt4, Aldoa, Fbxo22, Ambra1, Ttc5, Hnrnpa1, Scd4, Fads1, Lrrk2, Gdap1, Becn2, Pdia3, Inhba, Hmox2, Mapk8, Mfsd2a, Pak6, Xbp1, Prkch, Slc38a3,
4921509C19Rik, Plin2, Pak2, Kdm6a, Srebf1, 4933438K21Rik, Ripor1, Ncoa3, Casr, Pick1, Cdkn2b, Nprl3, Sh3glb1, Atf3, Cadps2, Atf2, Mapk1, Atg4b, Mcu, Slc2a1, Ctsl, Lpl, Slco2b1, Zfyve1, Folr1,
Myh13, Sar1b, Pmaip1, Gprin3, Prkd1, Hnrnpl, Vps41, Chka, Hspa5, Col1a1, Myod1, Eif2ak4, Tbl2, Penk, Lep, Cpeb4, Lamp2, Fes, Stk11, Sesn1, Map1lc3a, Pak4, Hrk
